# PMC3050856-1471-2407-11-80-S4.XLS-P53 UPREG GENES 1-Unnamed 2 TP53

Organism: Homo sapiens
Source: Enrichr library Rummagene transcription factors
Set type: gene sets mined from supplementary tables of open-access papers
Resource: https://rummagene.com/

Genes (41):
- CDC25B (cell division cycle 25B)
- MMP3 (matrix metallopeptidase 3)
- APOBEC3D (apolipoprotein B mRNA editing enzyme catalytic subunit 3D)
- SLC16A1 (solute carrier family 16 member 1)
- CALML5 (calmodulin like 5)
- COL7A1 (collagen type VII alpha 1 chain)
- CDH3 (cadherin 3)
- MCM4 (minichromosome maintenance complex component 4)
- MCM6 (minichromosome maintenance complex component 6)
- STAT1 (signal transducer and activator of transcription 1)
- IDO1 (indoleamine 2,3-dioxygenase 1)
- SLC2A1 (solute carrier family 2 member 1)
- APOBEC3F (apolipoprotein B mRNA editing enzyme catalytic subunit 3F)
- TFF3 (trefoil factor 3)
- ISG20 (interferon stimulated exonuclease gene 20)
- MELK (maternal embryonic leucine zipper kinase)
- CDH15 (cadherin 15)
- KRT10 (keratin 10)
- SLURP1 (secreted LY6/PLAUR domain containing 1)
- DTX3L (deltex E3 ubiquitin ligase 3L)
- PCNA (proliferating cell nuclear antigen)
- APOBEC3B (apolipoprotein B mRNA editing enzyme catalytic subunit 3B)
- EBP (EBP cholestenol delta-isomerase)
- CKS1B (CDC28 protein kinase regulatory subunit 1B)
- MMP1 (matrix metallopeptidase 1)
- CXCL14 (C-X-C motif chemokine ligand 14)
- CKS2 (CDC28 protein kinase regulatory subunit 2)
- AGRN (agrin)
- LAMB3 (laminin subunit beta 3)
- CDC20 (cell division cycle 20)
- GJA1 (gap junction protein alpha 1)
- CCNB2 (cyclin B2)
- PLOD2 (procollagen-lysine,2-oxoglutarate 5-dioxygenase 2)
- APOBEC3H (apolipoprotein B mRNA editing enzyme catalytic subunit 3H)
- NUP210 (nucleoporin 210)
- TK1 (thymidine kinase 1)
- NUSAP1 (nucleolar and spindle associated protein 1)
- CCNB1 (cyclin B1)
- UBE2C (ubiquitin conjugating enzyme E2 C)
- CDKN2A (cyclin dependent kinase inhibitor 2A)
- APOBEC3G (apolipoprotein B mRNA editing enzyme catalytic subunit 3G)

Study: PMC3050856
